# PMC3093193__F2

Organism: Homo sapiens
Source: Harmonizome dataset PFOCR Pathway Figure Associations 2023
Set type: pathway

Update on the regulation of mammalian melanocyte function and skin pigmentation (Pathway Figure Optical Character Recognition, )

Genes (18):
DCT, EDN1, EDN3, EDNRB, GSN, HGF, KIT, MC1R, MET, MITF, NGF, NGFR, NRG1, POMC, SOX9, TYR, TYRP1, WNT3

Study: PMC3093193
Link: https://pfocr.wikipathways.org/figures/PMC3093193__F2.html
